PMC6938365-pone.0226733.s019.txt--CTCF CTCF
Homo sapiens, Enrichr library Rummagene transcription factors

Study: PMC6938365
Set type: gene sets mined from supplementary tables of open-access papers
Resource: https://rummagene.com/

Genes (62):
ADAM11, ADCY8, ADRA1D, AJAP1, ARRDC2, B3GAT2, BCL6, BOC, CCDC85C, CDH11, CDH13, CDKN1C, CPNE4, CRIM1, CRTAC1, CYP46A1, DAPK1, EFTUD2, EXTL1, FAM43A, FAT1, FMNL1, GDF10, GPC3, GRB14,
HPCA, IQGAP2, ITGA11, ITPR1, KDM7A, KIRREL3, KLHL14, LRIG1, MRO, MTHFD1L, MTMR12, MTUS2, NECTIN1, NHLH1, NOG, NTM, OSBPL3, PIP5K1B, PKIB, PPP1R1B, PTPRD, PTPRN2, RAB26, RALYL, RREB1,
SCN4B, SIDT1, SLC22A3, SLC2A13, SNTG2, TFRC, TNXA, TNXB, TPD52L1, TUT1, WNT4, ZBTB34
